# AUUCAGA

Organism: Rattus norvegicus
Source: miEAA, miRBase Seed family mature

microRNAs (3):
rno-miR-743a-5p, rno-miR-871-5p, rno-miR-881-5p
